maintenance of translational fidelity
Sus scrofa, Gene Ontology annotations

Suppression of the occurrence of translational errors, such as codon-anticodon mis-paring, during the process of translation of a protein using an mRNA template.

Identifier: GO:1990145
Parent terms: is a macromolecule biosynthetic process; part of translation
Aspect: biological process
Evidence codes: IBA biological aspect of ancestor; ISS sequence or structural similarity

Genes annotated directly (4):
- A0A8W4F8C7: involved in, IBA
- CDKAL1 (CDK5 regulatory subunit associated protein 1 like 1): involved in, IBA
- RPS12 (ribosomal protein S12): involved in, IBA
- RPS23 (ribosomal protein S23): involved in, ISS
